Organism: Bos taurus
Source: Gene Ontology annotations
Aspect: cellular component
Evidence codes: IBA biological aspect of ancestor; IEA electronic annotation; ISS sequence or structural similarity

Genes annotated directly (9):
- ACTB: is active in, IBA | located in, ISS; IEA
- NOSIP (nitric oxide synthase interacting protein): is active in, IEA
- DHX9 (DExH-box helicase 9): located in, IEA; ISS
- FSCN2 (fascin actin-bundling protein 2, retinal): located in, IEA; ISS | is active in, IBA
- MSRB1 (methionine sulfoxide reductase B1): colocalizes with, IEA; ISS
- DNAJC24 (DnaJ heat shock protein family (Hsp40) member C24): is active in, IEA
- BAIAP2 (BAR/IMD domain containing adaptor protein 2): colocalizes with, ISS
- PDXP (pyridoxal phosphatase): colocalizes with, IEA; ISS
- ACTG1: located in, IEA | is active in, IBA

Genes annotated directly: is active in, IBA (36):
A0A3Q1LKJ1, ACTBL2, ACTC1, ACTG2, ACTL8, ACTL9, ACTRT2, ARHGAP36, ARHGAP6, AVIL, CAPG, CNN1, CNN2, CNN3, DMTN, ESPN, ESPNL, FILIP1L, LIMD2, MYO1C, MYO1D, MYO1F, MYO5C, MYO7A, MYOZ1,
OPHN1, PARVA, PARVG, PEAK3, SCIN, SVIL, SYNPO2L, TAGLN2, TAGLN3, VIL1, VILL

Genes annotated directly: located in, IEA (75):
ARPC5 PARVB SRCIN1 FILIP1 SHROOM4 MYO5B GABARAP VASP SEPTIN9 FKBP15 ARHGAP21 SNCA ARPC5L AHNAK SPRY2 VCL RINL A0ABI0NK72 ACTN3 NEXN DST CORO1A IQGAP1 MYLK ARPC2
GAS2L3 KLHL2 CATIP PPP1R12A CRK LIMA1 NCOA5 TMEM63B ABRA HSPB7 SYNPO2 PDLIM4 MYRIP PPP1R9B LIMCH1 PDLIM2 RFLNB WIPF1 CRMP1 ARHGAP35 MYO5A ZYX PPP1R9A PKNOX2 ARPC4
MYO3A CALD1 CTNNA1 ACTN4 CGNL1 RND1 ARPC1A SWAP70 ADAM17 KPTN SEPTIN7 UTRN USH1G LMO7 LUZP1 DAPK1 TTC17 ABL1 TRIOBP MACF1 ABL2 CDH1 MPRIP MYH9 ARPC1B

Genes annotated directly: colocalizes with, IEA (4):
- FER (FER tyrosine kinase)
- TAOK2 (TAO kinase 2)
- MYL2 (myosin light chain 2)
- BAIAP2L1 (BAR/IMD domain containing adaptor protein 2 like 1)

Genes annotated directly: is active in, IBA | located in, IEA (14):
- CFL1 (cofilin 1)
- ACTA2
- PEAK1 (pseudopodium enriched atypical kinase 1)
- GSN (gelsolin)
- MYO1A (myosin IA)
- SYNPO (synaptopodin)
- CFL2 (cofilin 2)
- MYO6 (myosin VI)
- CTTNBP2NL (CTTNBP2 N-terminal like)
- ACTA1
- DENND2A (DENN domain containing 2A)
- MYOZ2 (myozenin 2)
- HAX1 (HCLS1 associated protein X-1)
- DSTN

Genes annotated directly: located in, ISS (4):
TPM2, EZR, TPM1, STOML2

Further genes annotated to more specific terms (271):
A0A3Q1LTD7 A0A3Q1M4D4 ABI1 ABI2 ABITRAM ABLIM3 ACTN1 ACTN2 ACTR10 ACTR1B ACTR2 ACTR3 ACTR3B ADD2 ADGRA2 ADGRV1 AFAP1 AFAP1L1 AIF1 AMN AMOT AMOTL2 ANGPT1 ANTXR1 ANXA1
ANXA6 APC2 ARAP1 ARF6 ARHGEF2 ARPC3 ASAP1 ASB2 ATP6V1B1 ATP8B1 B4GALT1 BBS2 BLOC1S6 CALML4 CAPZA1 CAPZA2 CAPZA3 CAPZB CBLIF CCDC102A CD302 CD44 CDC42BPB CDHR2 CDK5
CGN CIB1 CIB2 CIB3 CLCA1 CLIC4 CLIC5 CLRN1 COBL CORO1B CORO2A CORO2B CORO7 COTL1 CRB1 CUBN CXADR DAAM1 DAG1 DBNL DCTN2 DCTN3 DCTN4 DCTN6 DIAPH1
DIAPH2 DIAPH3 DIXDC1 DLC1 DNAJA3 DNM2 DOCK5 DYNC1H1 DYNC2I2 DYNLL2 ELMOD3 ENAH ENPP7 EPHB1 EPS8 EPS8L2 ERMN EVL F1MNS7 F6QSX2 FAM107A FARP1 FBLIM1 FCHSD2 FERMT3
FHDC1 FHL3 FHOD1 FLII FLOT1 FMN1 FMR1 FSCN1 FYN FZD9 GAP43 GAS2L1 GAS2L2 GDPD2 GJB6 GMFB GMFG GPM6A GRXCR1 HCK HNRNPK HOMER2 HYAL2 IFT20 IGF2BP1
INPPL1 IQGAP2 ITGA3 KAT2B KIF9 KITLG KRT19 LANCL2 LDB3 LLGL1 LOXHD1 LPP LPXN LRRK2 MARCKS MARK2 MISP MORN4 MPP1 MSN MTM1 MTSS2 MYH1 MYH10 MYH11
MYH13 MYH14 MYH15 MYH2 MYH3 MYH4 MYH6 MYH7 MYH7B MYH8 MYL1 MYL12A MYL12B MYL3 MYL6 MYO10 MYO16 MYO18A MYO18B MYO19 MYO1B MYO1E MYO1G MYO1H MYO3B
MYO7B MYO9A MYO9B NCKAP1 NEBL NF2 NGDN NHERF1 OSBPL2 OSBPL3 PAFAH1B1 PALLD PALM PCDH15 PDLIM1 PDLIM3 PDLIM7 PDZD7 PHLDB2 PJVK PKHD1L1 PLEC PLEKHH2 PLS1 PLS3
PODXL PPP1R12B PPP1R12C PRKCB PROM1 PROM2 PTPN12 PTPRH PTPRQ RAC1 RDX RFLNA RHOC RHOU RIPOR2 RTKN SEPTIN12 SH3GL1 SH3PXD2A SH3PXD2B SHROOM2 SHTN1 SLC2A1 SLC6A6 SLC7A11
SPECC1L SPEF1 SPTA1 SPTAN1 SPTB SPTBN1 SPTBN2 SPTBN4 SRC STARD10 STRC STX4 SYNE2 TBC1D10C TENM2 TFPT TGFB1 TMC1 TMC2 TMOD1 TMOD2 TMOD3 TMOD4 TNNC1 TNNI1
TNNI2 TNNI3 TNNT1 TNNT2 TNNT3 TPM3 TPRN TRIP6 TSPEAR TUBB3 TWF1 TWF2 USH1C USH2A VANGL2 VPS11 WAS WDR1 WHRN WWOX XIRP2

GO term: actin cytoskeleton
The part of the cytoskeleton (the internal framework of a cell) composed of actin and associated proteins. Includes actin cytoskeleton-associated complexes.
Identifier: GO:0015629
Parent terms: is a cytoskeleton
Child terms with annotated genes: striated muscle thin filament (13); dynactin complex (6); actin filament (68); Arp2/3 protein complex (11); F-actin capping protein complex (5); myosin complex (47); cortical actin cytoskeleton (42); actin filament bundle (60); actomyosin (57); actin-based cell projection (157); postsynaptic actin cytoskeleton (5)
